Panel: Additional findings_Adult
Species: Homo sapiens
Database: PanelApp Australia gene panels (green: diagnostic grade; amber: borderline; red: low evidence)
Description: This panel was originally developed for the Melbourne Genomics Additional findings flagship. The framework used considered clinical actionability and public screening principles, for full publication see Martyn M et al 2019, PMID: 30776170. The genes included are associated with conditions that are adult-onset, clinically-actionable, have a known management pathway which is publicly funded in Victoria, and have a population frequency of gene variants greater than 1/100,000. This has been updated with the 2023 ACMG V3.2 Secondary Findings list, PMID: 37347242. V1.0 was used for the Australian Genomics Acute Care additional findings study. The panel has been updated with ClinGen Adult Actionability assertions.
Parent terms: is a Screening

Genes on the panel (136):
- ABCD1 (ATP binding cassette subfamily D member 1): green, (x-linked; Adrenoleukodystrophy, MIM#300100)
- ACADM (acyl-CoA dehydrogenase medium chain): green, (biallelic; Acyl-CoA dehydrogenase, medium chain, deficiency of, MIM# 201450)
- ACTA2 (actin alpha 2, smooth muscle): green, (monoallelic; Aortic aneurysm, familial thoracic 6, MIM# 611788)
- ACTC1 (actin alpha cardiac muscle 1): green, (monoallelic; Cardiomyopathy, dilated, 1R, MIM# 613424; Cardiomyopathy, hypertrophic, 11, MIM# 612098)
- ACVRL1 (activin A receptor like type 1): green, (monoallelic; Telangiectasia, hereditary hemorrhagic, type 2, MIM#	600376) PMID:34012068
- APC (APC regulator of Wnt signaling pathway): green, (monoallelic; Adenomatous polyposis coli, MIM# 175100)
- APOB (apolipoprotein B): green, (monoallelic; Hypercholesterolemia, familial, 2, MIM# 144010)
- ASS1 (argininosuccinate synthase 1): green, (biallelic; Citrullinaemia MIM#215700)
- ATP7B (ATPase copper transporting beta): green, (biallelic; Wilson disease, MIM# 277900)
- BAG3 (BAG cochaperone 3): green, (monoallelic; Cardiomyopathy, dilated, 1HH, MIM# 613881; Myopathy, myofibrillar, 6, MIM# 612954) PMID:35802134
- BMPR1A (bone morphogenetic protein receptor type 1A): green, (monoallelic; Polyposis, juvenile intestinal, MIM# 174900)
- BRCA1 (BRCA1 DNA repair associated): green, (both monoallelic and biallelic; Breast-ovarian cancer, familial, 1, MIM# 604370; Fanconi anaemia, complementation group S, MIM# 617883)
- BRCA2 (BRCA2 DNA repair associated): green, (both monoallelic and biallelic; Breast-ovarian cancer, familial, 2, MIM#612555; Fanconi anaemia, complementation group D1, MIM# 605724)
- BRIP1 (BRCA1 interacting DNA helicase 1): green, (biallelic; Fanconi anaemia, complementation group J, MIM# 609054)
- BTD (biotinidase): green, (biallelic; Biotinidase deficiency, MIM#	253260) PMID:34012068
- CACNA1S (calcium voltage-gated channel subunit alpha1 S): green, (monoallelic; Malignant hyperthermia susceptibility 5, MIM# 601887)
- CALM1 (calmodulin 1): green, (monoallelic; Ventricular tachycardia, catecholaminergic polymorphic, 4 614916; Long QT syndrome 14, MIM# 616247)
- CALM2 (calmodulin 2): green, (monoallelic; Catecholaminergic polymorphic ventricular tachycardia MONDO:0017990; Long QT syndrome 15 616249)
- CALM3 (calmodulin 3): green, (monoallelic; Ventricular tachycardia, catecholaminergic polymorphic 6, MIM# 618782; Long QT syndrome 16, MIM# 618782)
- CASQ2 (calsequestrin 2): green, (biallelic; Ventricular tachycardia, catecholaminergic polymorphic, 2, MIM#	611938) PMID:34012068
- CBS (cystathionine beta-synthase): green, (biallelic; Homocystinuria, B6-responsive and nonresponsive types, MIM# 236200)
- CDC73 (cell division cycle 73): green, (monoallelic; Hyperparathyroidism-jaw tumour syndrome, MIM# 145001; Hyperparathyroidism, familial primary, MIM# 145000)
- CDH1 (cadherin 1): green, (monoallelic; Diffuse gastric cancer, MONDO:0957519; CDH1-related diffuse gastric and lobular breast cancer syndrome, MONDO:0100488)
- CDKN1B (cyclin dependent kinase inhibitor 1B): green, (monoallelic; Multiple endocrine neoplasia type 4, MEN4, OMIM #610755)
- CDKN2A (cyclin dependent kinase inhibitor 2A): green, (monoallelic; {Melanoma-pancreatic cancer syndrome} MIM#606719)
- COL3A1 (collagen type III alpha 1 chain): green, (monoallelic; Ehlers-Danlos syndrome, vascular type, MIM# 130050)
- COL4A3 (collagen type IV alpha 3 chain): green, (biallelic; Alport syndrome 2, autosomal recessive, MIM# 203780)
- COL4A4 (collagen type IV alpha 4 chain): green, (biallelic; Alport syndrome 2, autosomal recessive, MIM#203780)
- COL4A5 (collagen type IV alpha 5 chain): green, (x-linked; Alport syndrome 1, X-linked, MIM# 301050)
- CP (ceruloplasmin): green, (biallelic; Aceruloplasminaemia, MIM#604290)
- CPS1 (carbamoyl-phosphate synthase 1): green, (biallelic; Carbamoylphosphate synthetase I deficiency MIM#237300)
- CPT2 (carnitine palmitoyltransferase 2): green, (biallelic; CPT II deficiency, myopathic, stress-induced, MIM# 255110)
- DES (desmin): green, (monoallelic; Cardiomyopathy, dilated, 1I, MIM# 604765; Myopathy, myofibrillar, 1 , MIM#601419) PMID:35802134
- DSC2 (desmocollin 2): green, (both monoallelic and biallelic; Arrhythmogenic right ventricular dysplasia 11, MIM# 610476)
- DSG2 (desmoglein 2): green, (monoallelic; Arrhythmogenic right ventricular dysplasia 10, MIM# 610193)
- DSP (desmoplakin): green, (both monoallelic and biallelic; Arrhythmogenic right ventricular dysplasia 8, MIM# 607450; Cardiomyopathy, dilated, with woolly hair and keratoderma, MIM# 605676)
- ENG (endoglin): green, (monoallelic; Telangiectasia, hereditary hemorrhagic, type 1, MIM#	187300) PMID:34012068
- EPCAM (epithelial cell adhesion molecule): green, (monoallelic; Lynch syndrome 8, MONDO:0013196)
- ERCC4 (ERCC excision repair 4, endonuclease catalytic subunit): green, (biallelic; Fanconi anaemia, complementation group Q, MIM# 615272)
- F5 (coagulation factor V): green, (biallelic; Factor V deficiency, MIM# 227400)
- F7 (coagulation factor VII): green, (biallelic; Factor VII deficiency, MIM# 227500)
- FANCA (FA complementation group A): green, (biallelic; Fanconi anaemia, complementation group A, MIM# 227650)
- FANCB (FA complementation group B): green, (x-linked; Fanconi anaemia, complementation group B, MIM# 300514)
- FANCC (FA complementation group C): green, (biallelic; Fanconi anemia, complementation group C, MIM# 227645)
- FANCD2 (FA complementation group D2): green, (biallelic; Fanconi anaemia, complementation group D2, MIM# 227646)
- FANCE (FA complementation group E): green, (biallelic; Fanconi anaemia, complementation group E, MIM# 600901)
- FANCF (FA complementation group F): green, (biallelic; Fanconi anaemia, complementation group F 603467)
- FANCG (FA complementation group G): green, (biallelic; Fanconi anaemia, complementation group G, MIM# 614082)
- FANCI (FA complementation group I): green, (biallelic; Fanconi anaemia, complementation group I, MIM# 609053)
- FANCL (FA complementation group L): green, (biallelic; Fanconi anaemia, complementation group L, MIM# 614083)
- FBN1 (fibrillin 1): green, (monoallelic; Marfan syndrome, MIM# 154700)
- FH (fumarate hydratase): green, (monoallelic; Hereditary leiomyomatosis and renal cell cancer, MONDO:0007888)
- FLCN (folliculin): green, (monoallelic; Birt-Hogg-Dube syndrome (MIM#135150))
- FLNC (filamin C): green, (monoallelic; Cardiomyopathy, familial hypertrophic, 26, MIM#	617047) PMID:34012068
- G6PD (glucose-6-phosphate dehydrogenase): green, (x-linked; Haemolytic anemia, G6PD deficient (favism), MIM# 300908)
- GAA (alpha glucosidase): green, (biallelic; Glycogen storage disease II	232300; Pompe disease) PMID:34012068
- GBA1 (glucosylceramidase beta 1): green, (biallelic; Gaucher disease, type I MIM#230900)
- GLA (galactosidase alpha): green, (x-linked; Fabry disease, MIM# 301500)
- HFE (homeostatic iron regulator): green, (biallelic; Haemochromatosis, MIM# 235200)
- HMBS (hydroxymethylbilane synthase): green, (monoallelic; Porphyria, acute intermittent, MIM#176000)
- HNF1A (HNF1 homeobox A): green, (monoallelic; MODY, type III	, MIM#600496) PMID:34012068
- HNF1B (HNF1 homeobox B): green, (monoallelic; Renal cysts and diabetes syndrome, MIM# 137920)
- HNF4A (hepatocyte nuclear factor 4 alpha): green, (monoallelic; MODY, type I, OMIM # 125850)
- ITGA2B (integrin subunit alpha 2b): green, (biallelic; Glanzmann thrombasthaenia 1, MIM# 273800)
- ITGB3 (integrin subunit beta 3): green, (monoallelic; Bleeding disorder, platelet-type, 24, MIM#619271)
- JUP (junction plakoglobin): green, (biallelic; Arrhythmogenic right ventricular dysplasia 12 MIM# 611528; Naxos disease MIM# 601214)
- KCNH2 (potassium voltage-gated channel subfamily H member 2): green, (monoallelic; Long QT syndrome 2, MIM# 613688)
- KCNQ1 (potassium voltage-gated channel subfamily Q member 1): green, (monoallelic; Long QT syndrome 1, MIM# 192500)
- LAMP2 (lysosome associated membrane protein 2): green, (x-linked; Danon disease, MIM#300257)
- LDLR (low density lipoprotein receptor): green, (monoallelic; Hypercholesterolemia, familial, 1, MIM# 143890)
- LMNA (lamin A/C): green, (monoallelic; Cardiomyopathy, dilated, 1A, MIM# 115200)
- MAX (MYC associated transcriptional regulator X): green, (monoallelic; Multiple endocrine neoplasia, type V, MIM# 621678) PMID:34012068
- MEFV (MEFV innate immunity regulator, pyrin): green, (both monoallelic and biallelic; Familial Mediterranean fever MIM#134610; Familial Mediterranean fever MIM#249100)
- MEN1 (menin 1): green, (monoallelic; Multiple endocrine neoplasia 1, MIM# 131100)
- MLH1 (mutL homolog 1): green, (monoallelic; Colorectal cancer, hereditary nonpolyposis, type 2, MIM# 609310)
- MSH2 (mutS homolog 2): green, (monoallelic; Colorectal cancer, hereditary nonpolyposis, type 1, MIM# 120435)
- MSH6 (mutS homolog 6): green, (monoallelic; Colorectal cancer, hereditary nonpolyposis, type 5, MIM# 614350)
- MUTYH (mutY DNA glycosylase): green, (biallelic; Adenomas, multiple colorectal, MIM# 608456)
- MYBPC3 (myosin binding protein C3): green, (both monoallelic and biallelic; Cardiomyopathy, dilated, 1MM, MIM# 615396; Cardiomyopathy, hypertrophic, 4, MIM# 115197)
- MYH11 (myosin heavy chain 11): green, (monoallelic; Aortic aneurysm, familial thoracic 4, MIM# 132900)
- MYH7 (myosin heavy chain 7): green, (monoallelic; Cardiomyopathy, dilated, 1S, MIM# 613426; Cardiomyopathy, hypertrophic, 1, MIM# 192600)
- MYL2 (myosin light chain 2): green, (monoallelic; Cardiomyopathy, hypertrophic, 10, MIM# 608758)
- MYL3 (myosin light chain 3): green, (both monoallelic and biallelic; Cardiomyopathy, hypertrophic, 8, MIM# 608751)
- NAGS (N-acetylglutamate synthase): green, (biallelic; N-acetylglutamate synthase deficiency - MIM#237310)
- NF2 (NF2, moesin-ezrin-radixin like (MERLIN) tumor suppressor): green, (monoallelic; Neurofibromatosis, type 2, MIM# 101000)
- OAT (ornithine aminotransferase): green, (biallelic; Gyrate atrophy of choroid and retina with or without ornithinemia MIM#258870)
- OTC (ornithine transcarbamylase): green, (x-linked; Ornithine transcarbamylase deficiency, MIM# 311250)
- PALB2 (partner and localizer of BRCA2): green, (both monoallelic and biallelic; {Breast cancer, susceptibility to} 114480; Fanconi anaemia, complementation group N, MIM# 610832) PMID:34012068
- PCSK9 (proprotein convertase subtilisin/kexin type 9): green, (monoallelic; Hypercholesterolemia, familial, 3, MIM# 603776)
- PHYH (phytanoyl-CoA 2-hydroxylase): green, (biallelic; Refsum disease, MIM# 266500)
- PIK3R1 (phosphoinositide-3-kinase regulatory subunit 1): green, (monoallelic; SHORT syndrome, MIM# 269880)
- PKP2 (plakophilin 2): green, (monoallelic; Arrhythmogenic right ventricular dysplasia 9, MIM# 609040)
- PMS2 (PMS1 homolog 2, mismatch repair system component): green, (monoallelic; Colorectal cancer, hereditary nonpolyposis, type 4, MIM# 614337)
- PRKAG2 (protein kinase AMP-activated non-catalytic subunit gamma 2): green, (monoallelic; Cardiomyopathy, hypertrophic 6, MIM# 600858)
- PRKAR1A (protein kinase cAMP-dependent type I regulatory subunit alpha): green, (monoallelic; Carney complex, type 1, MIM# 160980)
- PTEN (phosphatase and tensin homolog): green, (monoallelic; Cowden syndrome 1, MIM# 158350; PTEN hamartoma tumour syndrome (MONDO#0017623))
- PYGM (glycogen phosphorylase, muscle associated): green, (biallelic; McArdle disease, MIM# 232600)
- RAD51C (RAD51 paralog C): green, (biallelic; Fanconi anaemia, complementation group O, MIM# 613390)
- RB1 (RB transcriptional corepressor 1): green, (monoallelic; Retinoblastoma MONDO:0008380)
- RBM20 (RNA binding motif protein 20): green, (monoallelic; Cardiomyopathy, dilated, 1DD MIM#613172 AD) PMID:35802134
- RET (ret proto-oncogene): green, (monoallelic; Multiple endocrine neoplasia IIA, MIM# 171400; Multiple endocrine neoplasia IIB, MIM# 162300)
- RPE65 (retinoid isomerohydrolase RPE65): green, (both monoallelic and biallelic; RPE-related retinopathy) PMID:34012068
- RUNX1 (RUNX family transcription factor 1): green, (monoallelic; Platelet disorder, familial, with associated myeloid malignancy, MIM# 601399)
- RYR1 (ryanodine receptor 1): green, (monoallelic; {Malignant hyperthermia susceptibility 1}, MIM#145600)
- RYR2 (ryanodine receptor 2): green, (monoallelic; Arrhythmogenic right ventricular dysplasia 2 , MIM#600996; Ventricular tachycardia, catecholaminergic polymorphic, 1, MIM# 604772)
- SCN5A (sodium voltage-gated channel alpha subunit 5): green, (monoallelic; Atrial fibrillation, familial, 10, MIM# 614022; Brugada syndrome 1, MIM# 601144 AD 3 Cardiomyopathy, dilated, 1E 601154 AD 3 Heart block, nonprogressive, MIM# 1)
- SDHA (succinate dehydrogenase complex flavoprotein subunit A): green, (monoallelic; Paragangliomas 5 , MIM#614165)
- SDHAF2 (succinate dehydrogenase complex assembly factor 2): green, (monoallelic; Paragangliomas 2, MIM# 601650)
- SDHB (succinate dehydrogenase complex iron sulfur subunit B): green, (monoallelic; Paragangliomas 4, MIM# 115310)
- SDHC (succinate dehydrogenase complex subunit C): green, (monoallelic; Paragangliomas 3, MIM# 605373)
- SDHD (succinate dehydrogenase complex subunit D): green, (monoallelic; Paragangliomas 1, with or without deafness, MIM# 168000; Pheochromocytoma, MIM# 171300)
- SERPINA1 (serpin family A member 1): green, (biallelic; alpha 1-antitrypsin deficiency, MONDO#0013282)
- SLC22A5 (solute carrier family 22 member 5): green, (biallelic; Carnitine deficiency, systemic primary, MIM# 212140)
- SLC25A13 (solute carrier family 25 member 13): green, (biallelic; Citrullinaemia, adult-onset type II, MIM# 603471)
- SLC25A15 (solute carrier family 25 member 15): green, (biallelic; Hyperornithinaemia-hyperammonaemia-homocitrullinaemia syndrome , MIM#238970)
- SLX4 (SLX4 structure-specific endonuclease subunit): green, (biallelic; Fanconi anaemia, complementation group P, MIM# 613951)
- SMAD3 (SMAD family member 3): green, (monoallelic; Loeys-Dietz syndrome 3, MIM# 613795)
- SMAD4 (SMAD family member 4): green, (monoallelic; vJuvenile polyposis/hereditary hemorrhagic telangiectasia syndrome, MIM# 175050)
- STK11 (serine/threonine kinase 11): green, (monoallelic; Peutz-Jeghers syndrome, MIM# 175200)
- TECRL (trans-2,3-enoyl-CoA reductase like): green, (biallelic; Ventricular tachycardia, catecholaminergic polymorphic, 3, MIM# 614021)
- TGFBR1 (transforming growth factor beta receptor 1): green, (monoallelic; Loeys-Dietz syndrome 1, MIM# 609192)
- TGFBR2 (transforming growth factor beta receptor 2): green, (monoallelic; Loeys-Dietz syndrome 2, MIM# 610168)
- TMEM127 (transmembrane protein 127): green, (monoallelic; {Pheochromocytoma, susceptibility to}	171300) PMID:34012068
- TMEM43 (transmembrane protein 43): green, (monoallelic; Arrhythmogenic right ventricular dysplasia 5, MIM# 604400)
- TNNC1 (troponin C1, slow skeletal and cardiac type): green, (monoallelic; Cardiomyopathy, dilated, 1Z, MIM# 611879) PMID:35802134
- TNNI3 (troponin I3, cardiac type): green, (monoallelic; Cardiomyopathy, dilated, 1FF, MIM# 613286; Cardiomyopathy, familial restrictive, MIM#1 115210)
- TNNT2 (troponin T2, cardiac type): green, (monoallelic; Cardiomyopathy, dilated, 1D, MIM# 601494; Cardiomyopathy, familial restrictive, 3, MIM# 612422)
- TP53 (tumor protein p53): green, (monoallelic; Li-Fraumeni syndrome, MIM# 151623)
- TPM1 (tropomyosin 1): green, (monoallelic; Cardiomyopathy, dilated, 1Y, MIM# 611878; Cardiomyopathy, hypertrophic, 3, MIM# 115196)
- TRDN (triadin): green, (biallelic; Ventricular tachycardia, catecholaminergic polymorphic, 5, with or without muscle weakness, MIM#	615441) PMID:34012068
- TSC1 (TSC complex subunit 1): green, (monoallelic; Tuberous sclerosis-1, MIM# 191100)
- TSC2 (TSC complex subunit 2): green, (monoallelic; Tuberous sclerosis-2, MIM# 613254)
- TTN (titin): green, (monoallelic; Cardiomyopathy, dilated, 1G, MIM#	604145) PMID:34012068
- TTR (transthyretin): green, (monoallelic; Hereditary transthyretin-related amyloidosis MIM#105210) PMID:35802134
- VHL (von Hippel-Lindau tumor suppressor): green, (monoallelic; von Hippel-Lindau syndrome , MIM#193300)
- WT1 (WT1 transcription factor): green, (monoallelic; Wilms' tumor MIM#194070) PMID:35802134
